protein localization to chromosome
Drosophila melanogaster, Gene Ontology annotations

Any process in which a protein is transported to, or maintained at, a specific location on a chromosome.

Identifier: GO:0034502
Synonyms: protein localisation to chromosome
Parent terms: is a protein localization to organelle
Child terms with annotated genes: protein localization to chromosome, telomeric region (1); protein localization to chromatin (6); protein localization to chromosome, centromeric region (8); protein localization to condensed chromosome (8); protein localization to site of double-strand break (1)
Aspect: biological process
Evidence codes: IMP mutant phenotype

Genes annotated directly (1):
- SuUR (Suppressor of Under-Replication): involved in, IMP PMID:30277458

Further genes annotated to more specific terms (16):
- barc (barricade)
- CG9135 (uncharacterized protein)
- DCTN1-p150 (Dynactin 1, p150 subunit)
- Dhc64C (Dynein heavy chain 64C)
- Gas41 (Gas41)
- His2Av (Histone H2A variant)
- IntS8 (Integrator 8)
- Lis-1 (Lissencephaly-1)
- msl-2 (male-specific lethal 2)
- rod (rough deal)
- Spindly (spindly)
- su(Hw) (suppressor of Hairy wing)
- Su(var)205 (Suppressor of variegation 205)
- sw (short wing)
- Tnks (tankyrase)
- Zwilch (zwilch)
